Kinase: HIPK4 (homeodomain interacting protein kinase 4)
Organism: Homo sapiens
Source: KEA3, HIPPIE library
Content: binding partners from HIPPIE

Interacting proteins (32):
AKAP8, TRABD, ABCD3, ATP1A1, SFXN2, UBL4A, APPBP2, WDR6, RAF1, YME1L1, RCN1, SSR4, HSP90AB1, ZNF281, HIPK4, HSP90AA1, AFG3L2, NUP188, CTSB, CDIPT, PCAT1, ACSL3, ARAF, RBBP4, SUGP2,
EEF2, MCM7, LBR, NOP58, ZNF146, TECR, YTHDF2
